Organism: Homo sapiens
Source: PathWhiz, Enrichment Map gene sets

Genes (4):
NME2 AK1 AK2 NME1

Pathway: Adefovir Dipivoxil Metabolism Pathway
Identifier: PW000605
